GO term: regulation of lysosome size
Species: Homo sapiens
Database: Gene Ontology annotations
Description: Any process that modulates the size of a lysosome.
Identifier: GO:0062196
Parent terms: is a regulation of cellular component size
Aspect: biological process
Evidence codes: ISS sequence or structural similarity; NAS non-traceable author statement

Genes annotated directly (9):
- BLOC1S1 (biogenesis of lysosomal organelles complex 1 subunit 1): involved in, NAS PMID:31314175
- BLOC1S2 (biogenesis of lysosomal organelles complex 1 subunit 2): involved in, NAS PMID:31314175
- BORCS5 (BLOC-1 related complex subunit 5): involved in, NAS PMID:31314175
- BORCS6 (BLOC-1 related complex subunit 6): involved in, NAS PMID:31314175
- BORCS7 (BLOC-1 related complex subunit 7): involved in, NAS PMID:31314175
- BORCS8 (BLOC-1 related complex subunit 8): involved in, NAS PMID:31314175
- KCNK6 (potassium two pore domain channel subfamily K member 6): involved in, ISS
- KXD1 (KxDL motif containing 1): involved in, NAS PMID:31314175
- SNAPIN (SNAP associated protein): involved in, NAS PMID:31314175

Complexes and other annotated entities (1):
- BORC complex: involved in, NAS PMID:31314175
